Transcription factor: ZNF674 (zinc finger protein 674)
Species: Homo sapiens
Database: TransmiR v3, ChIP-seq

Level 1: binding at a predicted promoter (7):
- hsa-mir-10396a
- hsa-mir-12136
- hsa-mir-1302-10
- hsa-mir-3648-2
- hsa-mir-4485
- hsa-mir-4793
- hsa-mir-7-3

Level 2: binding at a promoter supported by high-throughput data (1):
hsa-mir-6859-3
